Organism: Homo sapiens
Source: miEAA, NPInter mature

microRNAs (3):
hsa-miR-193b-3p, hsa-miR-149-3p, hsa-miR-324-3p

microRNA set: ESD
